M14.30 Oxidative phosphorylation
Homo sapiens, BloodGen3 blood transcription modules

Module aggregate: A24
Method: co-expression across 16 blood transcriptome conditions

Genes (21):
C11ORF48, COX6C, DDT, EMC6, GEMIN2, HIGD2A, LOC283951, MRPL20, MRPL53, NAA38, NDUFA11, PDE6D, POLR1H, RPS19BP1, RPS21, SSR2, SSR4, TRMT112, UQCRH, UQCRQ, VPS25
